Organism: Xenopus tropicalis
Source: Gene Ontology annotations
Aspect: cellular component
Evidence codes: IBA biological aspect of ancestor

Genes annotated directly (2):
- farsa (phenylalanyl-tRNA synthetase subunit alpha): part of, IBA
- farsb (phenylalanyl-tRNA synthetase subunit beta): part of, IBA

GO term: phenylalanine-tRNA ligase complex
An enzyme complex that catalyzes the ligation of phenylalanine to tRNA(Phe), forming L-phenylalanyl-tRNA(Phe).
Identifier: GO:0009328
Parent terms: is a catalytic complex; part of cytoplasm
